# perinatal lethality, incomplete penetrance

Organism: Mus musculus
Source: Mouse Genome Informatics, Mammalian Phenotype annotations of single-gene genotypes

the appearance of lower than Mendelian ratios of organisms of a given genotype due to death of some, but not all of the organisms within the perinatal period (Mus: E18.5 through postnatal day 1)

Genes whose perturbation gives this phenotype (273):
- Abca1: Abca1<tm1Jdm>/Abca1<tm1Jdm> PMID:10760292; Abca1<tm1Jdm>/Abca1<tm1Jdm> PMID:16691213
- Abl1: Abl1<tm1Mlg>/Abl1<tm1Mlg> PMID:20080568; Abl1<tm1Goff>/Abl1<tm1Goff> PMID:20080568; Abl1<m1>/Abl1<m1> PMID:20080568
- Ackr3: Ackr3<tm1.1Twb>/Ackr3<tm1.1Twb> PMID:21246655
- Actg1: Actg1<tm1.1Erv>/Actg1<tm1.1Erv> PMID:19497859
- Actn4: Actn4<tm1Mrpk>/Actn4<tm1Mrpk> PMID:12782671; Actn4<tm1.1Mrpk>/Actn4<tm1.1Mrpk> PMID:15208719
- Adam17: Adam17<tm1Imx>/Adam17<tm1Imx> PMID:9812885
- Adamts1 (ADAM metallopeptidase with thrombospondin type 1 motif 1): Adamts1<tm1Mapr>/Adamts1<tm1Mapr> PMID:14668204; Adamts1<tm1Mlia>/Adamts1<tm1Mlia> PMID:16061471
- Adtrp: Adtrp<tm1.1Clu>/Adtrp<tm1.1Clu> PMID:30571485
- Aebp1: Aebp1<tm1Mdl>/Aebp1<tm1Mdl> PMID:11438679
- Alx4 (aristaless-like homeobox 4): Alx4<tm1Rwi>/Alx4<tm1Rwi> PMID:9374397; Alx4<Lst-2J>/Alx4<Lst-2J> PMID:25673119
- Ank1: Ank1<Rbc2>/Ank1<Rbc2> PMID:19179303
- Anp32b: Anp32b<tm1Mak>/Anp32b<tm1Mak> PMID:21636789
- Apaf1 (apoptotic peptidase activating factor 1): Apaf1<tm1Her>/Apaf1<tm1Her> PMID:10656767; Apaf1<tm1Mak>/Apaf1<tm1Mak> PMID:9753321; Apaf1<fog>/Apaf1<fog> PMID:9216040
- Arf6: Arf6<tm1Yaka>/Arf6<tm1Yaka> PMID:16880525
- Arhgap35: Arhgap35<m1Bchd>/Arhgap35<m1Bchd> PMID:26859289
- Arid5b (AT-rich interaction domain 5B): Arid5b<tm1Pjh>/Arid5b<tm1Pjh> PMID:11483573
- Arnt2: Arnt2<tm1Mcs>/Arnt2<tm1Mcs> PMID:11381139
- Arrdc3 (arrestin domain containing 3): Arrdc3<Gt(CSE151)Byg>/Arrdc3<Gt(CSE151)Byg> PMID:21982743
- Asap1: Asap1<Gt(RRS873)Byg>/Asap1<Gt(RRS873)Byg> PMID:31246957
- Atf4: Atf4<tm1Tow>/Atf4<tm1Tow> PMID:11806972; Atf4<tm1Jml>/Atf4<tm1Jml> PMID:10885750
- Atp7a: Atp7a<Mo-11H>/Atp7a<+>
- B4gat1: B4gat1<m1Ddg>/B4gat1<tm1(KOMP)Vlcg> PMID:23217742
- Bahcc1: Bahcc1<tm1Mnkm>/Bahcc1<tm1Mnkm> PMID:16807365
- Baiap2: Baiap2<Gt(XG757)Byg>/Baiap2<Gt(XG757)Byg> PMID:28067313
- Bbs4: Bbs4<Gt1Nk>/Bbs4<Gt1Nk> PMID:16794820
- Bcl10: Bcl10<tm1Mak>/Bcl10<tm1Mak> PMID:11163238; Bcl10<tm1Swm>/Bcl10<tm1Swm> PMID:12910267
- Bicc1: Bicc1<tm1Emdr>/Bicc1<tm1Emdr> PMID:20215348
- Bmp1: Bmp1<tm1Blh>/Bmp1<tm1Blh> PMID:8951074
- Bmp4: Bmp4<tm1Blh>/Bmp4<+> PMID:9268572
- Bmpr2: Bmpr2<tm1Kmi>/Bmpr2<+> PMID:16027259
- Brca2: Brca2<tm1Cam>/Brca2<tm1Cam> PMID:9537225
- Brd2: Brd2<Gt(RRT234)Byg>/Brd2<Gt(RRT234)Byg> PMID:19883376
- Bub1: Bub1<tm1.1Tvd>/Bub1<tm1.1Tvd> PMID:19117986
- Cacna1a (calcium channel, voltage-dependent, P/Q type, alpha 1A subunit): Cacna1a<smrl>/Cacna1a<smrl>
- Camsap1 (calmodulin regulated spectrin-associated protein 1): Camsap1<tm1Wem>/Camsap1<tm1Wem> PMID:32839317
- Card10: Card10<tm1Xlin>/Card10<tm1Xlin> PMID:17438001
- Carm1: Carm1<tm1Mtb>/Carm1<tm1Mtb> PMID:12756295
- Casp3: Casp3<tm1Dsp>/Casp3<tm1Dsp> PMID:15156583
- Casp9: Casp9<tm1Flv>/Casp9<tm1Flv> PMID:9708735
- Cavin1: Cavin1<tm1Pfp>/Cavin1<tm1Pfp> PMID:22643325
- Cdk10: Cdk10<tm1.2Kald>/Cdk10<tm1.2Kald> PMID:28886341
- Cdon: Cdon<tm1Rsk>/Cdon<tm1Rsk> PMID:16648472; Cdon<tm2Rsk>/Cdon<tm2Rsk> PMID:16648472
- Cebpa: Cebpa<tm1Gjd>/Cebpa<tm1Gjd> PMID:7652557
- Cebpb: Cebpb<tm1Kish>/Cebpb<tm1Kish> PMID:7530603
- Cecr2: Cecr2<Gt(pGT1)1Hemc>/Cecr2<Gt(pGT1)1Hemc> PMID:15640247
- Chrd: Chrd<tm1Emdr>/Chrd<tm1Emdr> PMID:17634368
- Chrng: Chrng<tm1Mtak>/Chrng<tm1Mtak> PMID:12101101
- Clec16a: Clec16a<curt>/Clec16a<curt>
- Clec1b: Clec1b<tm1Lex>/Clec1b<tm1Lex> PMID:20562862; Clec1b<tm1.2Arte>/Clec1b<tm1.2Arte> PMID:20695981; Clec1b<tm1.2Arte>/Clec1b<tm1.2Arte> PMID:22186994
- Col12a1: Col12a1<tm1Debi>/Col12a1<tm1Debi> PMID:21670218
- Col4a1: Col4a1<deltaex40>/Col4a1<+> PMID:15905400
- Crebbp: Crebbp<tm2Pkb>/Crebbp<tm2Pkb> PMID:16237459
- Crim1: Crim1<Gt(KST264)Byg>/Crim1<Gt(KST264)Byg> PMID:17460146
- Csf2: Csf2<tm1Ard>/Csf2<tm1Ard> PMID:9915988
- Cxcl14: Cxcl14<tm1Tha>/Cxcl14<tm1Tha> PMID:17724031; Cxcl14<tm1.1Rih>/Cxcl14<tm1.1Rih>
- Cxcr4: Cxcr4<tm1Qma>/Cxcr4<tm1Qma> PMID:9689100; Cxcr4<tm1Tng>/Cxcr4<tm1Tng> PMID:9634237
- Cycs (cytochrome c, somatic): Cycs<tm1Mak>/Cycs<tm1Mak> PMID:15907471
- Cyp7a1: Cyp7a1<tm1Rus>/Cyp7a1<tm1Rus> PMID:8663429
- Del(16Dgcr2-Hira)1Rak: Del(16Dgcr2-Hira)1Rak/+ PMID:11239417
- Del(16Dgcr2-Hira)3Aam: Del(16Dgcr2-Hira)3Aam/+ PMID:18469815
- Dhrs3: Dhrs3<tm1Lex>/Dhrs3<tm1Lex> PMID:24005908
- Dicer1: Dicer1<Gt(RRF266)Byg>/Dicer1<Gt(RRF266)Byg> PMID:16575173
- Dio3: Dio3<tm1Stg>/Dio3<tm1Stg> PMID:16410833
- Dnah5: Dnah5<hlb612>/Dnah5<hlb612> PMID:18037990
- Dnajb9: Dnajb9<Gt(KST256)Byg>/Dnajb9<Gt(KST256)Byg> PMID:24336520
- Dppa4: Dppa4<tm1.1Hjf>/Dppa4<tm1.1Hjf> PMID:19332562
- Ds: Ds/Ds<+> PMID:13587873
- Dux: Dux<em1Ditr>/Dux<em1Ditr> PMID:31806660
- Dvl2: Dvl2<tm1Awb>/Dvl2<tm1Awb> PMID:12421720; Dvl2<tm1Awb>/Dvl2<tm1Awb> PMID:19008950
- Egfr: Egfr<wa2>/Egfr<Wa5> PMID:15366372
- Ehd1: Ehd1<tm1.2Haba>/Ehd1<tm1.2Haba> PMID:20359371
- Elp1: Elp1<tm1.2Id>/Elp1<tm1.2Id> PMID:22922231
- En1: En1<tm2(cre)Gld>/En1<tm2(cre)Gld> PMID:14762144
- Epha3: Epha3<tm1Abn>/Epha3<tm1Abn> PMID:14585969
- epi: epi/?
- Ets1: Ets1<tm2Jml>/Ets1<tm2Jml> PMID:9806641; Ets1<tm1.1Dds>/Ets1<tm1.1Dds> PMID:17339335
- Eya1: Eya1<bor>/Eya1<bor> PMID:10072433
- F10ex: F10ex/F10ex<+> PMID:15755804
- f11ex: f11ex/f11ex PMID:15755804
- F2rl1: F2rl1<tm1Bpd>/F2rl1<tm1Bpd> PMID:9918574
- Fancd2: Fancd2<tm1Hou>/Fancd2<tm1Hou> PMID:12893777; Fancd2<Gt(OST57859)Lex>/Fancd2<Gt(OST57859)Lex> PMID:19217432
- Fbln1: Fbln1<tm1Tmpl>/Fbln1<tm1Tmpl> PMID:11564885
- Fbxo11: Fbxo11<Mutt>/Fbxo11<Mutt> PMID:17035249
- Fev: Fev<tm1Esd>/Fev<tm1Esd> PMID:12546819
- Fgfr1: Fgfr1<tm6Jrt>/Fgfr1<tm6Jrt> PMID:9694798
- Fkbp1a: Fkbp1a<tm1Zuk>/Fkbp1a<tm1Zuk> PMID:9461216
- Flnb: Flnb<Gt(BGB085)Byg>/Flnb<Gt(BGB085)Byg> PMID:17360453
- Fmn1: Fmn1<ld-3J>/Fmn1<ld-3J>
- Fos: Fos<tm1Wag>/Fos<tm1Wag> PMID:11069886
- Foxi1: Foxi1<tm1Sven>/Foxi1<tm1Sven> PMID:9843211; Foxi1<tm1Sven>/Foxi1<+> PMID:9843211
- Foxp2: Foxp2<tm1Momo>/Foxp2<tm1Momo> PMID:18287060
- Frem2: Frem2<my>/Frem2<my>
- Fubp1: Fubp1<tm1.1Dlev>/Fubp1<tm1.1Dlev> PMID:26774856
- Gabra1: Gabra1<tm1Twr>/Gabra1<tm1Twr> PMID:11331371
- Gabrb3: Gabrb3<tm1Geh>/Gabrb3<tm1Geh> PMID:9108119
- Gabrg2: Gabrg2<tm1Spet>/Gabrg2<tm1Spet> PMID:17947380
- Gata2: Gata2<tm2(Gata2)Jeng>/Gata2<tm2(Gata2)Jeng> PMID:18233958
- Gcm2: Gcm2<tm1Kry>/Gcm2<tm1Kry> PMID:10910362
- Ghr: Ghr<tm1Jjk>/Ghr<tm1Jjk> PMID:10342852
- Gja1: Gja1<tm6.1(Gjb3)Kwi>/Gja1<tm6.1(Gjb3)Kwi> PMID:16449318
- Gnb1: Gnb1<Gt(prvSStrap)4B8Yiw>/Gnb1<Gt(prvSStrap)4B8Yiw> PMID:20186915
- Gpc3: Gpc3<tm1Snd>/Y PMID:10964473; Gpc3<Gt(Ex136)Byg>/Y PMID:10964473
- Grb10 (growth factor receptor bound protein 10): Grb10<Gt(Betageo)1Ward>/Grb10<+> PMID:12829789
- Grin1: Grin1<Rgsc174>/Grin1<Rgsc174> PMID:20345915
- Grip1: Grip1<eb>/Grip1<eb> PMID:10974668
- Gt(ROSA)26Sor (gene trap ROSA 26, Philippe Soriano): Gt(ROSA)26Sor<tm3.1(CAG-SORL1)Tew>/Gt(ROSA)26Sor<tm3.1(CAG-SORL1)Tew> PMID:24523320
- Gys1: Gys1<tm1a(EUCOMM)Wtsi>/Gys1<tm1a(EUCOMM)Wtsi> PMID:25059425
- Hbegf: Hbegf<tm3Mek>/Hbegf<+> PMID:14597776
- Hdac2: Hdac2<tm1.2Pmt>/Hdac2<tm1.2Pmt> PMID:20194438
- Hells: Hells<tm1Rarc>/Hells<tm1Rarc> PMID:15105378
- Hip1: Hip1<tm3Tsr>/Hip1<tm3Tsr> PMID:14998932
- hml: hml/hml PMID:21179397
- Hmox1: Hmox1<tm1Mlee>/Hmox1<tm1Mlee> PMID:10207174
- Hmx1: Hmx1<dmbo>/Hmx1<dmbo> PMID:19379485; Hmx1<mpe>/Hmx1<mpe> PMID:19379485
- Hoxa1: Hoxa1<tm1Mrc>/Hoxa1<tm1Mrc> PMID:1346922
- Hps1: Hps1<ep-7J>/Hps1<ep-7J>
- Hspg2: Hspg2<tm1Nid>/Hspg2<tm1Nid> PMID:10545953; Hspg2<tm1Ref>/Hspg2<tm1Ref> PMID:10579729
- Htt: Htt<tm7Mem>/Htt<tm7Mem> PMID:9398841
- Ift27 (intraflagellar transport 27): Ift27<tm1b(EUCOMM)Hmgu>/Ift27<tm1b(EUCOMM)Hmgu> PMID:25446516
- Ift80: Ift80<Gt(AN0245)Wtsi>/Ift80<Gt(AN0245)Wtsi> PMID:21227999
- Igf2bp1: Igf2bp1<Gt(OST33739)Lex>/Igf2bp1<Gt(OST33739)Lex> PMID:15121863
- Igf2r: Igf2r<tm1Wag>/Igf2r<+> PMID:7984240; Igf2r<tm2Arge>/Igf2r<+> PMID:8806828; Igf2r<tm1Arge>/Igf2r<+> PMID:8806828; 2 more
- Impa1: Impa1<Rgsc01846>/Impa1<Rgsc01846> PMID:24554717
- Insm1: Insm1<tm1Cbm>/Insm1<tm1Cbm> PMID:16951258
- Irf2bp2: Irf2bp2<Gt(IST11591C1)Tigm>/Irf2bp2<Gt(IST11591C1)Tigm> PMID:26593974
- Itgb1: Itgb1<tm2Son>/Itgb1<tm2Son> PMID:12620989
- Itgb2: Itgb2<tm2Bay>/Itgb2<tm2Bay> PMID:9653089
- Itgb3 (integrin beta 3): Itgb3<tm1Mgin>/Itgb3<tm1Mgin> PMID:17627302
- Itpa: Itpa<tm1Skmi>/Itpa<tm1Skmi> PMID:19498443
- Jag2: Jag2<sm>/Jag2<sm>
- Jam3: Jam3<tm1Lex>/Jam3<tm1Lex> PMID:19109565
- Jun: Jun<tm5.1(Junb)Wag>/Jun<tm5.1(Junb)Wag> PMID:11818961
- Kcmf1: Kcmf1<Gt(XE080)Byg>/Kcmf1<Gt(XE080)Byg> PMID:20473331
- Kdm6a: Kdm6a<Gt(RRA094)Byg>/Y PMID:23028370; Kdm6a<tm1b(EUCOMM)Wtsi>/Y PMID:23028370; Kdm6a<tm1c(EUCOMM)Wtsi>/Y PMID:23028370
- Khdrbs1: Khdrbs1<tm1Rchd>/Khdrbs1<tm1Rchd> PMID:16362077
- Kit: Kit<W>/Kit<W> PMID:14869351
- Kitl: Kitl<Sl-5R>/Kitl<Sl-5R> PMID:12647239; Kitl<Sl-18R>/Kitl<Sl-18R> PMID:12647239; Kitl<Sl-22R>/Kitl<Sl-22R> PMID:12242245; 3 more
- Kmt2a: Kmt2a<tm1Saam>/Kmt2a<+> PMID:18977325
- Kras: Kras<tm4.1Bbd>/Kras<tm4.1Bbd> PMID:25359213
- l11Jus16: l11Jus16/l11Jus16 PMID:16466971
- Lama2: Lama2<tm1Eeng>/Lama2<tm1Eeng> PMID:20876525
- Lbr: Lbr<ic-J>/Lbr<ic-J> PMID:12490533
- Lcp2: Lcp2<tm1Gak>/Lcp2<tm1Gak> PMID:15238603
- Lgr4: Lgr4<Gt(pGT0TMpfs)1Wcs>/Lgr4<Gt(pGT0TMpfs)1Wcs> PMID:15192078; Lgr4<Gt(pGT0TMpfs)1Wcs>/Lgr4<+> PMID:15192078; Lgr4<tm1.2Knis>/Lgr4<tm1.2Knis> PMID:16785743; 1 more
- Lhx3: Lhx3<tm1.1Sjr>/Lhx3<tm1.1Sjr> PMID:21149718
- Lmo4: Lmo4<tm1Thr>/Lmo4<tm2Thr> PMID:14966285
- Lmx1b: Lmx1b<Icst>/Lmx1b<+> PMID:24809698
- Lpar1: Lpar1<tm1Mcox>/Lpar1<tm1Mcox> PMID:14697676
- Lpp: Lpp<tm1Wjmv>/Lpp<tm1Wjmv> PMID:19111675
- Lrp2 (low density lipoprotein receptor-related protein 2): Lrp2<tm1Her>/Lrp2<tm1Her> PMID:17846082; Lrp2<tm3Tew>/Lrp2<tm3Tew> PMID:20531455
- Maf: Maf<tm1Glm>/Maf<tm1Glm> PMID:10097114
- Magel2: Magel2<tm1.1Mus>/Magel2<+> PMID:20876615
- Map3k4: Map3k4<tm1Flv>/Map3k4<tm1Flv> PMID:15044949; Map3k4<tm1Glj>/Map3k4<tm1Glj> PMID:16199873
- Mapk1: Mapk1<tm1.1Kuta>/Mapk1<+> PMID:17913910
- Marcks: Marcks<tm1Pjb>/Marcks<tm1Pjb> PMID:7862670
- Mbd5 (methyl-CpG binding domain protein 5): Mbd5<Gt(Ayu21-B205)Imeg>/Mbd5<Gt(Ayu21-B205)Imeg> PMID:25001218
- Mboat7: Mboat7<tm1Arai>/Mboat7<tm1Arai> PMID:23097495
- Mcm3: Mcm3<tm1.1Geno>/Mcm3<tm1.1Geno> PMID:26456157
- Mcm4: Mcm4<chaos3>/Mcm4<Gt(RRE056)Byg> PMID:17143284
- Mcph1: Mcph1<tm1.2Kali>/Mcph1<tm1.2Kali> PMID:20107607
- Mecom: Mecom<Jbo>/Mecom<Jbo> PMID:17029558
- Mest: Mest<tm1Masu>/Mest<+> PMID:9771709
- Mgrn1: Mgrn1<md-nc>/Mgrn1<md-nc> PMID:17075880; Mgrn1<md-2J>/Mgrn1<md-2J> PMID:17075880
- Mir592: Mir592<em1Jzhan>/Mir592<em1Jzhan> PMID:35365601
- Mirc1: Mirc1<tm1.1Aven>/Mirc1<tm1.1Aven> PMID:26029871; Mirc1<tm2.1Aven>/Mirc1<tm2.1Aven> PMID:26029871; Mirc1<tm3.1Aven>/Mirc1<tm3.1Aven> PMID:26029871
- Mirc36: Mirc36<tm1.1Jcav>/Mirc36<+> PMID:25124681
- Mllt3: Mllt3<tm1.1Thr>/Mllt3<tm1.1Thr> PMID:12242306; Mllt3<tm1Thr>/Mllt3<tm1Thr> PMID:12242306
- Mocos: Mocos<em2(IMPC)Ics>/Mocos<em2(IMPC)Ics> PMID:35372998
- Mrtfb (myocardin related transcription factor B): Mrtfb<Gt(RRJ478)Byg>/Mrtfb<Gt(RRJ478)Byg> PMID:15951419
- Mta2: Mta2<tm1.1Yzha>/Mta2<tm1.1Yzha> PMID:18353770
- Mtm1 (X-linked myotubular myopathy gene 1): Mtm1<tm1.1Jman>/Y PMID:12391329
- Nek7: Nek7<tm1Mot>/Nek7<tm1Mot> PMID:20473324
- Ngfr: Ngfr<tm1Gdc>/Ngfr<tm1Gdc> PMID:11559852
- Ngly1: Ngly1<em4Lutzy>/Ngly1<em4Lutzy>; Ngly1<tm1.1Tasuz>/Ngly1<tm1.1Tasuz> PMID:34215698
- Nkx2-5: Nkx2-5<tm1.1Hkas>/Nkx2-5<+> PMID:25028484
- Npepps: Npepps<tm1Klr>/Npepps<tm1Klr> PMID:18209067
- Nphs1 (nephrosis 1, nephrin): Nphs1<tm1.1Tbh>/Nphs1<tm1.1Tbh> PMID:27430022
- Nphs2: Nphs2<tm2.1Antc>/Nphs2<tm2.1Antc> PMID:18288100
- Nr2f2: Nr2f2<tm1Vco>/Nr2f2<tm1Vco> PMID:15855320
- Nr3c1: Nr3c1<tm1Gsc>/Nr3c1<tm1Gsc> PMID:10357937
- Nrp2: Nrp2<Gt(pMS-1)1Hmy>/Nrp2<Gt(pMS-1)1Hmy> PMID:17362911
- Nsdhl: Nsdhl<Bpa-1H>/Nsdhl<+> PMID:15639195
- Ntf3: Ntf3<tm1Par>/Ntf3<tm1Par> PMID:7991545; Ntf3<tm1Par>/Ntf3<tm1Par> PMID:9405689
- Oca2: Oca2<p-cp>/Oca2<p-cp> PMID:1495987
- Orai1: Orai1<tm1Rao>/Orai1<tm1Rao> PMID:18591248
- Otx2: Otx2<tm4Sia>/Otx2<tm4Sia> PMID:11820816
- P2ry4 (pyrimidinergic receptor P2Y, G-protein coupled, 4): P2ry4<tm1Brob>/P2ry4<tm1Brob> PMID:12644577
- Pax6: Pax6<Sey-2H>/Pax6<+>; Pax6<Sey-3H>/Pax6<+>; Pax6<Sey>/Pax6<Sey> PMID:3794606
- Pcgf2: Pcgf2<tm1Hko>/Pcgf2<tm1Hko> PMID:12183370
- Pdgfb: Pdgfb<tm1Cbet>/Pdgfb<tm1Cbet> PMID:7958863
- Pdgfrb: Pdgfrb<tm1Sor>/Pdgfrb<tm5Sor> PMID:11239463; Pdgfrb<tm1Sor>/Pdgfrb<tm1Sor> PMID:7958864; Pdgfrb<tm2Sor>/Pdgfrb<tm2Sor> PMID:7958864
- Pex10: Pex10<m1Nisw>/Pex10<m1Nisw> PMID:25176044
- Pfn1: Pfn1<tm1Wit>/Pfn1<+> PMID:11274401
- Pgap1: Pgap1<tm1Osb>/Pgap1<tm1Osb> PMID:17711852
- Phf13: Phf13<Gt(XB691)Byg>/Phf13<Gt(XB691)Byg> PMID:21852425
- Pias1: Pias1<tm1Kes>/Pias1<tm1Kes> PMID:15311277
- Pias4: Pias4<tm1Rug>/Pias4<tm1Rug> PMID:15528356
- Pikfyve: Pikfyve<Gt(AT0926)Wtsi>/Pikfyve<Gt(AT0926)Wtsi> PMID:23047693
- Pip4k2b: Pip4k2b<Gt(Betageo)1Lca>/Pip4k2b<Gt(Betageo)1Lca> PMID:15143198
- Pkd1: Pkd1<tm1Jzh>/Pkd1<tm1Jzh> PMID:9326937
- Pkhd1: Pkhd1<tm1.1Ggg>/Pkhd1<tm1.1Ggg> PMID:17575307
- Pomc: Pomc<tm1Low>/Pomc<tm1Low> PMID:17095588
- Ppm1g: Ppm1g<tm1Dgen>/Ppm1g<tm1Dgen>
- Prkd1 (protein kinase D1): Prkd1<tm1.1Daca>/Prkd1<tm1.1Daca> PMID:20819079
- Psip1: Psip1<Gt(betageo)1Hgs>/Psip1<Gt(betageo)1Hgs> PMID:16980622
- Ptgs1 (prostaglandin-endoperoxide synthase 1): Ptgs1<tm1Unc>/Ptgs1<tm1Unc> PMID:10944235
- Ptpn11: Ptpn11<tm1Bgn>/Ptpn11<+> PMID:15273746; Ptpn11<tm1Bgn>/Ptpn11<+> PMID:19251646
- Rab18: Rab18<Gt(EUCE0233a03)Hmgu>/Rab18<Gt(EUCE0233a03)Hmgu> PMID:24764192; Rab18<Gt(EUCE0233a03)Hmgu>/Rab18<+> PMID:24764192
- Rad23b: Rad23b<tm1Gvh>/Rad23b<tm1Gvh> PMID:11809813
- Rap1b: Rap1b<tm1Gwht>/Rap1b<tm1Gwht> PMID:15696195
- Rfx3: Rfx3<tm1.1Wrth>/Rfx3<tm1.1Wrth> PMID:15121860; Rfx3<tm2.1Wrth>/Rfx3<tm2.1Wrth> PMID:15121860
- Rpl38: Rpl38<Ts>/Rpl38<+>; Rpl38<Ts>/Rpl38<+> PMID:14779008
- Rxrb: Rxrb<tm1Ipc>/Rxrb<tm1Ipc> PMID:8557197
- Sall1: Sall1<tm2Ryn>/Sall1<+> PMID:11688560
- Sall2: Sall2<tm1Jkoh>/Sall2<tm1Jkoh> PMID:18818376
- Scn4a: Scn4a<tm1.1Ljh>/Scn4a<tm1.1Ljh> PMID:18317596; Scn4a<tm1Ljh>/Scn4a<tm1Ljh> PMID:18317596
- Sema3c: Sema3c<tm1.1Jra>/Sema3c<tm1.1Jra> PMID:11688556; Sema3c<L605P>/Sema3c<L605P> PMID:15548583
- Sh3pxd2a: Sh3pxd2a<Gt(OST445753)Lex>/Sh3pxd2a<Gt(OST445753)Lex> PMID:25259869
- Shh: Shh<tm1Chg>/Shh<tm1Chg> PMID:8837770
- sho: sho/sho PMID:13893329
- Sirt1: Sirt1<tm1Fwa>/Sirt1<tm1Fwa> PMID:12960381; Sirt1<tm1.1Ygu>/Sirt1<tm1.1Ygu> PMID:17201918; Sirt1<tm1Mcby>/Sirt1<tm1Mcby> PMID:12482959
- Slc23a1: Slc23a1<tm1Mlev>/Slc23a1<tm1Mlev> PMID:20200446
- Slc2a3: Slc2a3<tm1Dksr>/Slc2a3<+> PMID:17213475
- Slc35c1: Slc35c1<tm1Cknr>/Slc35c1<tm1Cknr> PMID:17276979
- Slc4a2: Slc4a2<tm1Ges>/Slc4a2<tm1Ges> PMID:15123620
- Slc7a7: Slc7a7<Gt(OST41878)Lex>/Slc7a7<Gt(OST41878)Lex> PMID:17376816
- Slit2: Slit2<tm1Matl>/Slit2<tm1Matl> PMID:15130495
- Slx4: Slx4<tm1a(EUCOMM)Wtsi>/Slx4<tm1a(EUCOMM)Wtsi> PMID:21240276
- Smad7 (SMAD family member 7): Smad7<tm1Rheu>/Smad7<tm1Rheu> PMID:16709837
- Smarcad1: Smarcad1<tm1Gos>/Smarcad1<tm1Gos> PMID:10415348
- Snx5: Snx5<Gt(XA155)Byg>/Snx5<Gt(XA155)Byg> PMID:23526992
- Sox10: Sox10<tm1Weg>/Sox10<tm1Weg> PMID:11156606
- Sox17: Sox17<tm1Ysk>/Sox17<+> PMID:23293295
- Sox18: Sox18<Ra-Op>/Sox18<+>
- Sox6: Sox6<tm2.2Vlf>/Sox6<tm2.2Vlf> PMID:16652367
- Sp4: Sp4<tm2.1Krc>/Sp4<tm2.1Krc> PMID:16430881
- Specc1l (sperm antigen with calponin homology and coiled-coil domains 1-like): Specc1l<Gt(DTM096)Byg>/Specc1l<+> PMID:26787558; Specc1l<Gt(RRH048)Byg>/Specc1l<+> PMID:26787558
- Ssbp2: Ssbp2<tm1Lana>/Ssbp2<tm1Lana> PMID:20348955
- Stim1: Stim1<tm1.1Rao>/Stim1<tm1.1Rao> PMID:18327260; Stim1<tm3Ics>/Stim1<+> PMID:30576443
- Stk11: Stk11<tm1Keis>/Stk11<tm1Keis> PMID:15889149
- Stmn2: Stmn2<em1Jmi>/Stmn2<em1Jmi> PMID:35767949
- Stub1: Stub1<tm1Cpat>/Stub1<tm1Cpat> PMID:14532117
- Syk: Syk<tm1.1Tara>/Syk<tm1.1Tara> PMID:12563261
- T: T<31H>/T<+> PMID:10835400; T<33H>/T<+> PMID:10835400; T<36H>/T<+> PMID:10835400; 2 more
- t: t<AE5>/t<AE5> PMID:1003081
- Tbx22 (T-box 22): Tbx22<tm1.1Sta>/Tbx22<tm1.1Sta> PMID:19648291; Tbx22<tm1.1Sta>/Y PMID:19648291
- Tbx5: Tbx5<tm1.1Jse>/Tbx5<+> PMID:16870172; Tbx5<tm1.1Jse>/Tbx5<+> PMID:11572777
- Tgfb2: Tgfb2<tm1Doe>/Tgfb2<tm1Doe> PMID:9217007
- Th (tyrosine hydroxylase): Th<tm1Tna>/Th<tm1Tna> PMID:7592982
- Thra: Thra<tm2Ven>/Thra<tm2Ven> PMID:11731613
- Tnip1: Tnip1<tm1.1Ama>/Tnip1<tm1.1Ama> PMID:19060883
- Topors: Topors<Gt(DTM034)Byg>/Topors<Gt(DTM034)Byg> PMID:20429939
- Traf2: Traf2<tm1Mak>/Traf2<tm1Mak> PMID:9390694
- Traf6: Traf6<tm1Mak>/Traf6<tm1Mak> PMID:10215628
- Trp53bp2: Trp53bp2<tm1Xlu>/Trp53bp2<tm1Xlu> PMID:16702401
- Trp63: Trp63<tm3Aam>/Trp63<+> PMID:23775923
- Tsv: Tsv/Tsv<+>
- Tulp3: Tulp3<m1Kflj>/Tulp3<m1Kflj> PMID:30799240
- Twsg1: Twsg1<tm1.1Mboc>/Twsg1<tm1.1Mboc> PMID:15013800
- Ufde: Ufde/Ufde<+>
- Unc79: Unc79<tm1Mnkm>/Unc79<tm1Mnkm> PMID:16807365
- ur (urogenital): ur/ur
- Vamp5: Vamp5<tm1(KOMP)Vlcg>/Vamp5<tm1(KOMP)Vlcg> PMID:29330887; Vamp5<tm1(KOMP)Vlcg>/Vamp5<+> PMID:29330887
- Vax1 (ventral anterior homeobox 1): Vax1<tm1Pgr>/Vax1<tm1Pgr> PMID:10601036
- Vegfa: Vegfa<tm2Pec>/Vegfa<tm2Pec> PMID:11381259
- Vezf1: Vezf1<tm1Stmn>/Vezf1<tm1Stmn> PMID:15882861
- Wdr11: Wdr11<Gt(Ayu21-KBW205)Imeg>/Wdr11<Gt(Ayu21-KBW205)Imeg> PMID:29263200
- Wnt2: Wnt2<tm1Bjw>/Wnt2<tm1Bjw> PMID:8951051
- Wwtr1: Wwtr1<tm1Hku>/Wwtr1<tm1Hku> PMID:18172001
- Ywhae: Ywhae<tm1Awb>/Ywhae<tm1Awb> PMID:12796778
- Zbtb20: Zbtb20<tm1Stoy>/Zbtb20<tm1Stoy> PMID:22689450
- Zfp110: Zfp110<tm1Mpin>/Zfp110<tm1Mpin> PMID:10545116
- Zfpm1: Zfpm1<tm1.1Geab>/Zfpm1<tm1.1Geab> PMID:19927129

Further genes annotated to more specific terms (258):
Lgi4 Fmc1 Blmh Smad2 Foxf1 mt-Rnr2 Mir127 Gata4 Pax3 Nos3 Tasp1 Id2 Plxnb2 Kmt2e Gga1 Ctnna2 Tfap2b Robo1 Tet2 Dscam Gprc5b Egr2 Aff4 Lhx8 Ntrk2
Gga2 Celf4 Gucy1b1 Card14 Cyp1a2 Mbtd1 Tshz1 Recql4 Cebpg Fbxw8 Slc5a3 Atf5 Sppl3 Tnrc6b Gtf2a1 Nr2f1 Cux1 Sv2a Sumo1 Adam22 Sgta Tcf3 Hapln1 Hdac8 Krt16
Loxl3 dm Bmp7 Rhbdf1 Krt1 F7 Zfp148 Arhgap1 Lrp6 Gga3 Kcnq3 Gyg1 Srrm4 F3 Zfp423 Tmem67 Ranbp9 Kdm5b H3f3a Raf1 Nfe2 Csad Eef2 Chd4 Prokr2
Dnm2 Kcnq2 Nsd2 Scarb1 Pdgfra Rybp Hoxa5 Dnaaf4 Frrs1l Pik3ca Lamp2 Sh2d3c Notch2 Psap Rb1 Wnt1 Synj1 Gfra1 Hoxb4 Col2a1 Col5a2 Kif1a Pdgfc Oxct1 Phf20
Sik3 Zfx Ubl4a Pex7 Gnas Prop1 Xlch Eftud2 Syne1 Far Hoxb2 Mnt Sptb Rtl1 Mex3b Atp2a2 Ola1 Gsx1 Mcrip1 Mrap Star Adnp Polb Irf6 Eid1
Ptprs Vangl2 Hoxb1 Ncoa6 Rara Nrk Fzd2 Nfib Dmrta2 Cc2d1a Snai2 Pdpn cl Git1 Tbx1 Gpr4 Foxb1 Pls3 Ank2 Gas2l2 Nedd4l rg tp Alx3 Cdkn1c
Atox1 Dnmt3b Daam1 Sostdc1 Pitpna Mirc55 Grid2 Parp6 Ptgs2 Muts1/14 Neurog2 Cbl Dh Myc B3gnt5 Fkrp Dbh Azin1 Cyp11a1 Efnb1 Suco Map6 Serpinc1 Dand5 Deaf1
Pdlim7 Scyl2 Mn1 Ada Hopx Utf1 Sdccag8 Meg3 Tomm5 Spta1 Col1a1 Pex2 Lamb3 Ap3b1 Adra2b Del(7Ube3a-Snrpn)1Alb Asxl1 Celf2 Cnga2 Hesx1 Scd2 Slc5a7 Alk Foxa2 Pou3f1
Cited1 Fgf3 Cald1 Minute Hoxd Sftpb Runx1t1 Myh11 Smarcc2 Gnao1 Fgfr3 Dact1 B4galt1 Mex3c Shank3 Gusb Slc18a2 Slc52a3 Hltf Ano6 Hoxb3 Ldb3 Clptm1l Gja5 Plagl1
Gm26878 Lin28a Igf1 Zic1 Ryk Pts Gigyf2 Srsf5 Sh2b1 Ndn Cnbp Klf3 Ppp2r5c Atxn1l Runx3 F5 Dpp9 F10 Mospd3 Nr1d2 Fscn1 Lats1 Gnaq Hba Fezf1
Cbx2 Derl2 Cpeb4 Mmut Dlk1 Lama4 Axd Ube2w

Identifier: MP:0011090
Synonyms: partial perinatal lethality
Parent terms: is a perinatal lethality; is a lethality during fetal growth through weaning, incomplete penetrance
Child terms with annotated genes: neonatal lethality, incomplete penetrance (312)
